3'-5'-exodeoxyribonuclease activity (GO:0008296)
Caenorhabditis elegans, WormEnrichr library Coexpression Predicted GO Molecular Function 2018

Set type: genes predicted for the term from their co-expression with genes already linked to it

Genes (121):
abi-1, air-1, aka-1, ani-2, aptf-3, ari-1.4, athp-2, atx-3, C17G10.1, C27D9.1, cas-2, cdc-25.1, cec-10, cep-1, chs-1, cku-70, cpb-3, cpna-3, cyb-2.1, cyb-2.2, daf-18, dhhc-6, dna-2, drp-1, drsh-1,
dscc-1, dut-1, dvc-1, eif-2A, eri-1, exo-1, F40F8.11, F52B5.2, F55A11.4, F56D2.2, fsn-1, gla-3, gld-3, glh-3, glp-1, him-1, him-18, hira-1, hop-1, hpr-17, icp-1, ima-1, ima-2, inx-14, inx-22,
K12D12.5, klp-19, lex-1, marc-3, mcm-10, mes-1, mes-4, mex-1, mex-5, mex-6, mig-5, mre-11, msh-2, msh-6, mut-7, natc-1, nfx-1, nish-1, nmy-2, npp-10, npp-14, oma-2, orc-1, pash-1, patr-1,
pgap-1, plk-1, pold-1, polh-1, pos-1, puf-6, puf-7, puf-8, rad-51, rcor-1, rga-3, rme-2, rnp-8, rpb-3, rtel-1, samp-1, scc-1, sep-1, sin-3, slx-1, smgl-2, snpc-1.2, spd-2, spn-4, srgp-1,
such-1, T12C9.7, tbc-2, tbcd-1, tbp-1, tdpt-1, tim-1, uba-1, ufd-3, uri-1, usp-46, usp28, wago-1, wdr-4, wee-1.3, wrn-1, xpf-1, ythc-2, zipt-7.1, ZK973.1, zyg-11
